nicotinate transport
Saccharomyces cerevisiae S288C, Gene Ontology annotations

The directed movement of a nicotinateacetate into, out of or within a cell, or between cells, by means of some agent such as a transporter or pore.

Identifier: GO:2001142
Parent terms: is a monocarboxylic acid transport; is a nitrogen compound transport
Aspect: biological process
Evidence codes: IEA electronic annotation

Genes annotated directly (1):
- TNA1 (Tna1p): involved in, IEA
